Immunoglobulin A deficiency 2
Homo sapiens, Enrichr library Rare Diseases GeneRIF ARCHS4 Predictions

Set type: genes associated with a disease
Resource: https://www.ncbi.nlm.nih.gov/gene/about-generif

Genes (200):
ABTB1, ADA2, ADAM8, ADCY7, ADGRE2, ADGRE5, AKNA, ALOX5, AOAH, AP5B1, APBB1IP, APOBR, AQP9, ARAP1, ARHGAP25, ARHGAP27, ARHGAP30, ARHGAP4, ARHGAP45, ARHGAP9, ARHGEF1, ARRB2, BCL3, C5AR1, CASP1,
CASP4, CCDC88B, CCR1, CD300LB, CD37, CD4, CD48, CD53, CDC42SE1, CFP, CLEC7A, CORO1A, CSF2RB, CSK, CTSH, CTSS, CYBA, CYBB, CYTH1, CYTH4, DENND1C, DOCK2, DOCK8, DOK3, DPEP2,
EFHD2, EHBP1L1, ELF4, EVI2B, FCGR2B, FCGR2C, FCGR3A, FGD2, FGD3, FGR, FMNL1, FPR1, GBP2, GMIP, GNAI2, GPSM3, GRK2, HCK, HCLS1, HK3, HLA-A, HLA-B, HLA-C, HLA-DMB, HLA-DPA1,
HLA-DPB1, HLA-DQB1, HLA-DRB1, HLA-E, ICAM3, IFI30, IGSF6, IL10RA, IL16, IL17RA, IL4R, IL6R, IRF1, IRF5, IRF7, IRF9, ITGAX, JAML, LAPTM5, LCP1, LCP2, LGALS9, LILRA2, LILRA6, LILRB1,
LILRB2, LILRB3, LITAF, LRRC25, LSP1, LYN, MAN2B1, MGAT1, MOB3A, MPEG1, MX2, MYD88, MYO1F, MYO1G, MYO9B, NADK, NAGK, NBEAL2, NCF1, NCF1B, NCF1C, NCF2, NCF4, NCKAP1L, NFAM1,
NFKB2, NLRC5, NOD2, OAS1, OAS2, OSCAR, P2RY13, PARP10, PARVG, PIK3AP1, PIK3CD, PIK3R5, PILRA, PLBD1, PLCB2, PLEKHO2, PPM1M, PPP1R18, PRKCD, PSD4, PSTPIP1, PTAFR, PTK2B, PTPN6, PTPRC,
RAC2, RASAL3, RASSF5, RELB, RGS14, RHOG, RIN3, RPS6KA1, SAMHD1, SASH3, SECTM1, SELPLG, SH3BP1, SHKBP1, SIGLEC14, SIGLEC5, SIGLEC9, SIPA1, SIRPB1, SLC15A3, SLC43A2, SMAP2, SPI1, SQOR, STAT6,
STX11, STXBP2, TAP1, TBXAS1, TCIRG1, TEP1, TFEB, TGFB1, THEMIS2, TLR2, TLR8, TMEM127, TNFRSF14, TNFRSF1B, TNIP1, TRIM22, TYK2, TYMP, TYROBP, UNC93B1, VASP, VAV1, VSIR, WAS, WIPF1
